apolipoprotein receptor binding
Homo sapiens, Gene Ontology annotations

Binding to an apolipoprotein receptor.

Identifier: GO:0034190
Parent terms: is a signaling receptor binding
Child terms with annotated genes: apolipoprotein A-I receptor binding (4)
Aspect: molecular function
Evidence codes: IDA direct assay; IEA electronic annotation; IPI physical interaction

Genes annotated directly (4):
- APOA1 (apolipoprotein A1): enables, IPI with ABCA1 PMID:11162594
- APOA2 (apolipoprotein A2): enables, IPI with ABCA1 PMID:11162594
- KIF5C (kinesin family member 5C): enables, IEA
- PCSK9 (proprotein convertase subtilisin/kexin type 9): enables, IDA PMID:18039658

Further genes annotated to more specific terms (3):
- ABCA12 (ATP binding cassette subfamily A member 12)
- CDC42 (cell division cycle 42)
- NR1H2 (nuclear receptor subfamily 1 group H member 2)
